Disease: Ear Inflammation
Species: Homo sapiens
Database: DisGeNET, all sources
UMLS: C0029877
Class: Disease or Syndrome

Score 0.1 to 0.3 (1):
- SMARCD2 (SWI/SNF related BAF chromatin remodeling complex subunit D2)

Score below 0.1, mostly text-mined (11):
IL1B, TLR2, TNF, BGLAP, IL6, IL10, LAMP1, MBL2, TLR4, SMC2, IL23A
